Mild hereditary factor VIII deficiency disease
Homo sapiens, DisGeNET, all sources

UMLS: C0272324
Class: Disease or Syndrome

Score 0.1 to 0.3 (2):
COX8A F8

Score below 0.1, mostly text-mined (9):
- VWF (von Willebrand factor)
- F9 (coagulation factor IX)
- AK3 (adenylate kinase 3)
- AVP (arginine vasopressin)
- F11 (coagulation factor XI)
- HLA-DRA (major histocompatibility complex, class II, DR alpha)
- HLA-DRB1 (major histocompatibility complex, class II, DR beta 1)
- CACNA2D2 (calcium voltage-gated channel auxiliary subunit alpha2delta 2)
- RBM45 (RNA binding motif protein 45)
